Organism: Drosophila melanogaster
Source: FlyEnrichr library GO Biological Process 2018
Set type: genes annotated to a Gene Ontology biological process

Genes (9):
- Vmat (Vesicular monoamine transporter)
- Fic (Fic domain-containing protein)
- ChT (Choline transporter)
- Rh50 (Rh50)
- SerT (Serotonin transporter)
- Synj (Synaptojanin)
- DAT (Dopamine transporter)
- SLC22A (SLC22A family member)
- Amt (Ammonium transporter)

Gene set: ammonium transport (GO:0015696)
